Organism: Saccharomyces cerevisiae S288C
Source: Saccharomyces Genome Database phenotype annotations

Genes whose perturbation gives this phenotype (2):
- NDE1 (NADH-ubiquinone reductase (H(+)-translocating) NDE1): overexpression, classical genetics PMID:23116202
- MIP1 (DNA-directed DNA polymerase gamma MIP1): reduction of function, classical genetics, Two-fold increase in erythromycin resistance mutation frequency compared to wild-type PMID:32234506; reduction of function, classical genetics PMID:32234506

Phenotype: resistance to chemicals: increased (erythromycin)
Parent terms: is a resistance to chemicals: increased
